Cell type: Neuron, Nerve
Species: Mus musculus
Database: CellMarker 2.0
Cell Ontology: CL:0000540
Papers: Differences in neurotropism and neurotoxicity among retrograde viral tracers. Molecular neurodegeneration 2019 (PMID 30736827) | Profiling sensory neuron microenvironment after peripheral and central axon injury reveals key pathways for neural repair. eLife 2021 (PMID 34586065)
Tissue: Nerve
Condition: normal

Marker genes (8):
- Chat (choline O-acetyltransferase): experiment (PMID 30736827)
- Fev (FEV transcription factor, ETS family member): reported as Pet1; experiment (PMID 30736827)
- Gad2 (glutamic acid decarboxylase 2): reported as GAD65; experiment (PMID 30736827)
- GAD67: experiment (PMID 30736827)
- Isl1 (ISL1 transcription factor, LIM/homeodomain): experiment (PMID 34586065)
- Slc17a6 (solute carrier family 17 (sodium-dependent inorganic phosphate cotransporter), member 6): reported as VGLUT2; experiment (PMID 30736827)
- Th (tyrosine hydroxylase): experiment (PMID 30736827)
- VLGUT1: experiment (PMID 30736827)
